Dextromethorphan hydrobromide monohydrate
Homo sapiens, DSigDB

Evidence: PubChem bioassay activity

Targets (4):
- CYP2D6 (cytochrome P450 family 2 subfamily D member 6 (gene/pseudogene)): Potency 3.9811 uM
- MDM2 (MDM2 proto-oncogene)
- MDM4 (MDM4 regulator of p53)
- PRMT1 (protein arginine methyltransferase 1)
